Organism: Homo sapiens
Source: Harmonizome dataset DisGeNET Gene-Disease Associations
Set type: disease
Association: gene-disease associations curated from genetic association studies
Measurement: genetic association by data aggregation from genome-wide association and other genetic association studies

Genes (16):
BCL2, DAP, WNT5A, ROR2, LOC105379528, IL7, LOC102723407, LONP1, PAX5, LAIR1, MYC, LOC102724971, TP53, FAS, BRAF, PIM1

Gene set: Thyroid Lymphoma
Link: https://www.disgenet.org/browser/0/1/0/C1336753
